# tetrahydrofolylpolyglutamate synthase activity

Organism: Bos taurus
Source: Gene Ontology annotations
Aspect: molecular function
Evidence codes: IBA biological aspect of ancestor; IEA electronic annotation

Catalysis of the reaction: ATP + tetrahydrofolyl-(Glu)(n) + L-glutamate = ADP + phosphate + tetrahydrofolyl-(Glu)(n+1).

Genes annotated directly (1):
- FPGS (folylpolyglutamate synthase): enables, IEA; IBA

Identifier: GO:0004326
Synonyms: folylpolyglutamate synthase activity
Parent terms: is a acid-amino acid ligase activity
